Organism: Homo sapiens
Source: Harmonizome dataset COMPARTMENTS Text-mining Protein Localization Evidence Scores
Set type: cellular component
Association: protein-cellular component associations from automated text-mining of biomedical literature
Measurement: association by text-mining

Genes (68):
MPG PTPRM UGP2 FBP1 PYGB PYGL PYGM GPI IQUB SPEG FIZ1 AGPS FTL FTH1 SBDS PPA1 TWF2 FBP2 SRRM2 PFKM HTATIP2 PLBD2 GANAB GUSB GBE1
RPL21 PAPSS1 PPAN ARL2 AGL ATP5F1E TXN UGDH TPI1 PIF1 PDCL GANC GPT LOXL1 BDH1 ME2 SACS GPX2 GPX3 PDC RHAG ME1 CP ACO1 ACO2
RBSN CALM3 CALM1 CALM2 ME3 CLPP NOTCH2NLA NOTCH2 TKT MGAM NTSR1 MTR DLD RNF6 FECH SRI DECR1 FDX1

Gene set: amyloplast
A plastid whose main function is to synthesize and store starch. (Gene Ontology, GO_0009501)
